Organism: Mus musculus
Source: Alliance of Genome Resources disease annotations
Evidence codes: IEA electronic annotation

Associated genes (1):
- Prkar1a (protein kinase, cAMP dependent regulatory, type I, alpha): implicated via orthology, IEA based on PRKAR1A (Hsa)

Disease: primary pigmented nodular adrenocortical disease 1
A primary pigmented nodular adrenocortical disease that has material basis in heterozygous mutation in the PRKAR1A gene on chromosome 17q24.2.
Identifier: DOID:0070546
Synonyms: adrenal Cushing syndrome, due to PPNAD1; Adrenocortical Nodular Dysplasia, Primary; Pigmented Micronodular Adrenocortical Disease, Primary, 1; PPNAD1
Parent terms: is a autosomal dominant disease; is a primary pigmented nodular adrenocortical disease
